Organism: Homo sapiens
Source: Harmonizome dataset Virus MINT Protein-Viral Protein Interactions
Set type: viral protein
Association: protein-viral protein associations from curated protein interaction studies
Measurement: association by literature curation

Genes (9):
BRD4, TAF1, KAT2B, TAF6, CEBPA, EP300, NAP1L1, SMN1, CEBPB

Gene set: P06790
viral protein derived from Human papillomavirus type 18 (Virus MINT)
